# fatty acid transmembrane transport

Organism: Arabidopsis thaliana
Source: Gene Ontology annotations
Aspect: biological process
Evidence codes: IMP mutant phenotype

The process in which a fatty acid is transported across a membrane.

Genes annotated directly (1):
- AT3G57280 (Transmembrane proteins 14C): involved in, IMP PMID:25646734

Further genes annotated to more specific terms (1):
ABCD1

Identifier: GO:1902001
Parent terms: is a fatty acid transport; is a carboxylic acid transmembrane transport
Child terms with annotated genes: long-chain fatty acid import into peroxisome (1)
